Organism: Homo sapiens
Source: Enrichr library DisGeNET
Set type: genes associated with a disease
Resource: https://www.disgenet.org

Genes (211):
ABCB1, ABCC2, ABCC3, ACTN4, AICDA, AKT1, ANXA1, ANXA5, ARHGAP24, ARID1A, ATP6AP1, BAP1, BAX, BCL2, BIRC5, CASP3, CASP9, CCAT1, CCNB1, CD14, CD163, CD44, CDH1, CDK1, CDK4,
CDKN2A, CDX2, CEACAM3, CEACAM5, CEACAM7, CHI3L1, CHL1, COL1A1, COL1A2, CXCL12, CXCR4, DCTN6, DDX53, DICER1, DNMT1, DPYD, EGFR, EIF4EBP1, ELK1, ERBB2, F2R, F2RL1, F2RL3, FBLN5, FBN1,
FBN2, FBXW7, FCGR3A, FCGR3B, FGF10, FGF7, FGFR1, FGFR2, FKBP4, FLVCR2, FOXM1, FSCN1, GATA6, GLS, GNAS, GORASP1, GPC3, GTF2H4, HES1, HMOX1, HSP90AA1, HSPA5, ICAM1, IDH1, IDH2,
IFI27, IGF1, IL33, IL6, KLHL1, KLRC4-KLRK1, KLRK1, KMT2C, KRAS, LASP1, LGALS1, LGALS13, LGALS16, LGALS3, MAML1, MAP2K7, MAPK3, MARCKS, MCL1, MCM3AP, MICA, MIR106A, MIR122, MIR144, MIR150,
MIR192, MIR21, MIR221, MIR370, MIR494, MME, MSLN, MT-CO2, MTA1, MTHFR, MUC2, NEIL1, NFKB1, NFKB2, NOTCH1, NQO1, NUDT1, OGG1, ONECUT1, OPCML, PAFAH1B1, PAWR, PBRM1, PDCD4, PDGFA,
PDGFD, PDGFRA, PDGFRB, PDX1, PEG3, PIK3CA, PIK3CB, PIK3CD, PIK3CG, PKM, PLA2G7, PLG, PLK1, PLK3, POLD1, POU2F1, POU5F1, PPIA, PRKAR1A, PRKAR2B, PSG2, PSIP1, PSMD10, PSMD9, PTGES,
PTGS2, PTK2B, PWAR4, RARG, RELA, RNF43, ROBO2, ROS1, RPSA, S100A8, S100A9, S1PR2, SEMA6A, SERPINE1, SF3B1, SFN, SHH, SKP2, SLC15A1, SLC22A1, SLC22A3, SLC5A5, SLC7A11, SLC7A5, SMAD4,
SOX17, SOX9, SPHK1, SPP1, SRRT, STAT3, SYCE1L, SYT1, TAC1, TACR1, TERC, TET2, TFF1, TFF2, TFF3, TGFBR2, TICAM2, TIMP3, TMED7, TMED7-TICAM2, TMSB10, TNF, TNFRSF10C, TNFSF10, TP53,
TP73, TPM1, VDR, VIM, WDR20, WNK1, XRCC1, YWHAE, ZEB1, ZNRD2, ZSCAN18

Gene set: Congenital contractural arachnodactyly
